Organism: Danio rerio
Source: Gene Ontology annotations
Aspect: biological process
Further genes annotated only to more specific terms: 677
Evidence codes: IBA biological aspect of ancestor; IEA electronic annotation; IGI genetic interaction; IMP mutant phenotype; ISS sequence or structural similarity

Genes annotated directly (12):
- cdh2 (cadherin 2, type 1, N-cadherin (neuronal)): acts upstream of or within, IMP PMID:20362667
- erbb4a (erb-b2 receptor tyrosine kinase 4a): acts upstream of or within, IMP PMID:26001123
- gli1 (GLI family zinc finger 1): acts upstream of or within, IGI with ZFIN:ZDB-MRPHLNO-050209-6 PMID:15890329; IGI with ZFIN:ZDB-MRPHLNO-050209-7 PMID:15890329; IMP PMID:15890329
- mib1 (MIB E3 ubiquitin protein ligase 1): acts upstream of or within, IMP PMID:17199043; IMP PMID:9007241
- neurog1 (neurogenin 1): involved in, IMP PMID:12015292
- notch1a (notch receptor 1a): acts upstream of or within, IMP PMID:17199043
- pals1a (protein associated with LIN7 1, MAGUK p55 family member a): acts upstream of or within, IMP PMID:20362667 | involved in, IBA; IEA
- prkci (protein kinase C, iota): acts upstream of or within, IGI with ZFIN:ZDB-MRPHLNO-060118-3, ZFIN:ZDB-MRPHLNO-070511-1 PMID:17881520; IMP PMID:17881520
- ptf1a (pancreas associated transcription factor 1a): involved in, ISS
- tcf7l1a (transcription factor 7 like 1a): acts upstream of or within, IGI with ZFIN:ZDB-MRPHLNO-070604-3, ZFIN:ZDB-MRPHLNO-080717-2 PMID:19176587 | involved in, IBA; IEA
- tcf7l1b (transcription factor 7 like 1b): acts upstream of or within, IGI with ZFIN:ZDB-MRPHLNO-070604-3, ZFIN:ZDB-MRPHLNO-080717-2 PMID:19176587 | involved in, IBA; IEA
- zfyve9a (zinc finger, FYVE domain containing 9a): acts upstream of or within, IMP PMID:25706234

Genes annotated directly: involved in, IEA (4):
sall1b, sall3b, tcf7, tcf7l2

GO term: generation of neurons
The process in which nerve cells are generated. This includes the production of neuroblasts and their differentiation into neurons.
Identifier: GO:0048699
Synonyms: neuron generation
Parent terms: is a neurogenesis
Child terms with annotated genes: neuron migration (43); neuroblast proliferation (4); forebrain generation of neurons (15); neuron differentiation (653)
